microRNA set: Non-alcoholic fatty liver disease
Species: Mus musculus
Database: miEAA, KEGG mature

microRNAs (186):
mmu-let-7b-5p, mmu-let-7i-5p, mmu-miR-101a-3p, mmu-miR-101b-3p, mmu-miR-103-3p, mmu-miR-106b-5p, mmu-miR-10a-5p, mmu-miR-10b-5p, mmu-miR-1187, mmu-miR-1188-5p, mmu-miR-1192, mmu-miR-1198-5p, mmu-miR-122-5p, mmu-miR-124-3p, mmu-miR-125b-5p, mmu-miR-126a-3p, mmu-miR-129-1-3p, mmu-miR-129-2-3p, mmu-miR-129-5p, mmu-miR-130b-3p, mmu-miR-133a-3p, mmu-miR-136-5p, mmu-miR-138-5p, mmu-miR-139-5p, mmu-miR-141-3p,
mmu-miR-142a-3p, mmu-miR-143-3p, mmu-miR-144-3p, mmu-miR-145a-5p, mmu-miR-146a-5p, mmu-miR-146b-5p, mmu-miR-149-5p, mmu-miR-150-5p, mmu-miR-155-5p, mmu-miR-15a-5p, mmu-miR-16-5p, mmu-miR-17-5p, mmu-miR-181a-5p, mmu-miR-181b-5p, mmu-miR-182-5p, mmu-miR-1839-5p, mmu-miR-1894-5p, mmu-miR-1896, mmu-miR-1941-5p, mmu-miR-1955-3p, mmu-miR-196a-5p, mmu-miR-196b-5p, mmu-miR-199a-3p, mmu-miR-19a-3p, mmu-miR-19b-3p,
mmu-miR-1a-3p, mmu-miR-1b-5p, mmu-miR-200b-3p, mmu-miR-200c-3p, mmu-miR-203-3p, mmu-miR-205-5p, mmu-miR-207, mmu-miR-208a-5p, mmu-miR-20a-5p, mmu-miR-214-3p, mmu-miR-217-5p, mmu-miR-21a-5p, mmu-miR-22-3p, mmu-miR-223-3p, mmu-miR-23a-3p, mmu-miR-23a-5p, mmu-miR-23b-3p, mmu-miR-24-3p, mmu-miR-26a-5p, mmu-miR-26b-5p, mmu-miR-27a-3p, mmu-miR-27a-5p, mmu-miR-27b-3p, mmu-miR-291b-3p, mmu-miR-296-3p,
mmu-miR-297a-5p, mmu-miR-297b-3p, mmu-miR-297b-5p, mmu-miR-297c-5p, mmu-miR-298-5p, mmu-miR-29b-1-5p, mmu-miR-29b-2-5p, mmu-miR-29b-3p, mmu-miR-29c-3p, mmu-miR-301b-3p, mmu-miR-3057-3p, mmu-miR-3064-3p, mmu-miR-3071-5p, mmu-miR-3082-5p, mmu-miR-3095-5p, mmu-miR-3097-3p, mmu-miR-30e-5p, mmu-miR-3110-5p, mmu-miR-324-3p, mmu-miR-329-3p, mmu-miR-330-5p, mmu-miR-331-5p, mmu-miR-335-3p, mmu-miR-335-5p, mmu-miR-338-5p,
mmu-miR-340-5p, mmu-miR-342-5p, mmu-miR-344-3p, mmu-miR-344c-3p, mmu-miR-344d-3p, mmu-miR-344e-3p, mmu-miR-344f-3p, mmu-miR-3471, mmu-miR-3473c, mmu-miR-3473d, mmu-miR-34b-5p, mmu-miR-350-3p, mmu-miR-351-5p, mmu-miR-3572-3p, mmu-miR-362-3p, mmu-miR-362-5p, mmu-miR-375-3p, mmu-miR-381-3p, mmu-miR-410-3p, mmu-miR-410-5p, mmu-miR-423-3p, mmu-miR-425-5p, mmu-miR-434-3p, mmu-miR-451a, mmu-miR-466a-3p,
mmu-miR-466a-5p, mmu-miR-466b-3p, mmu-miR-466c-3p, mmu-miR-466d-3p, mmu-miR-466d-5p, mmu-miR-466e-3p, mmu-miR-466e-5p, mmu-miR-466f-3p, mmu-miR-466i-3p, mmu-miR-466i-5p, mmu-miR-466k, mmu-miR-466l-3p, mmu-miR-466l-5p, mmu-miR-466m-3p, mmu-miR-466o-3p, mmu-miR-466p-3p, mmu-miR-466p-5p, mmu-miR-466q, mmu-miR-467a-5p, mmu-miR-467b-5p, mmu-miR-467e-5p, mmu-miR-467f, mmu-miR-467g, mmu-miR-467h, mmu-miR-483-5p,
mmu-miR-495-3p, mmu-miR-500-3p, mmu-miR-501-3p, mmu-miR-503-5p, mmu-miR-509-5p, mmu-miR-5101, mmu-miR-511-3p, mmu-miR-511-5p, mmu-miR-5119, mmu-miR-5125, mmu-miR-5127, mmu-miR-539-3p, mmu-miR-541-5p, mmu-miR-592-5p, mmu-miR-654-3p, mmu-miR-669b-5p, mmu-miR-669c-3p, mmu-miR-669f-3p, mmu-miR-669n, mmu-miR-674-5p, mmu-miR-690, mmu-miR-692, mmu-miR-706, mmu-miR-709, mmu-miR-712-5p,
mmu-miR-717, mmu-miR-758-3p, mmu-miR-7b-5p, mmu-miR-873a-5p, mmu-miR-875-5p, mmu-miR-878-5p, mmu-miR-9-5p, mmu-miR-92a-2-5p, mmu-miR-935, mmu-miR-96-3p, mmu-miR-98-5p
